ZNF791 (zinc finger protein 791)
Homo sapiens, ChEA3, ARCHS4 co-expression library

Content: the 300 genes whose expression follows the factor's most closely across public RNA-seq samples

Co-expressed genes (300):
CFAP74 CA5A SLC35E3 PEX26 GEMIN6 ZNF506 ZNF556 FAM221A TLCD2 ZNF445 ZBTB8A ZNF793 ZBTB8B TSLIG3C TRIM72 RPS6KA5 HCAR1 ZNF891 TMEM192 ZNF713 MPV17L OPA3 TRIM73 NPFFR1 ORC4
ZNF554 ZNF70 NMNAT1 GTF2IRD2 AP4S1 HERC2P8 HERC2P5 METTL2B MCF2L2 ZNF431 CNKSR3 ZNF850 MORN3 AGO3 POLR2J3 LRRC57 MAST1 ZNF383 C5AR2 TCF23 ZNF8 C2CD3 ZNF26 ZNF382 GABPB2
PSPN CCDC122 TRAF3IP2 AP1M1 KIR3DX1 ZKSCAN3 ZNF674 OR7D2 ZNF101 PKD1L2 TMEM266 ZNF419 METTL21A EBPL SPRYD4 NOL9 SPIRE2 ZNF665 TCEANC2 ZNF774 IZUMO2 P2RX5-TAX1BP3 RILPL1 ZBTB25 ACBD7
BCAS4 FAM227A RPP14 SLC25A16 PCDHA4 WTIP U2AF2 DAPK2 SCAND2P PDE4C MDM4 ZNF716 PCSK7 OPHN1 MGAT4C RASGRP3 SH2D3A ORAI2 TSPAN10 CYSLTR1 XPNPEP3 MRPS17P1 ZDHHC24 XKR9 IRGQ
CATSPERG CCNB3P1 ORC6 FBXL20 ATP1A4 HELB LINC02210 KIF6 ZNF587 ZNF320 OLA1P3 GANAB DISP2 HNRNPA1P54 YIPF4 ZNF829 SPATA6L SLC9A4 GK5 TMEM212 TFAP4 USP8 ZNF785 FAM177A1 PGBD4
MTO1 NUGGC ZNF766 HINFP SLC27A5 APH1A SZRD1 KPNA5 ATXN7L3 RHBG ZNF557 PCDHGA6 ISY1-RAB43 RDH13 OLA1P2 RBM22P2 ZNF527 HDGF MPLKIP EXOSC6 PDCD6IPP2 ASPA TMEM105 PCDHB1 PRPF19
ADAMTSL3 RPAP2 DAND5 PPP5D1P MANSC1 UBE2Q2P2 NSRP1 RNFT2 ZNF844 MTFMT LY6G5B ACOT11 EPB41L4A CNR2 SLC26A8 ASB3 NRDE2 ZNF562 NELFB PLA2G4C WDPCP LRCH3 TRAPPC2 UBXN2A MOGAT3
CMC2 DMAC2L ZNF264 ABCC9 TOGARAM2 LRRC36 UPF1 SLC52A1 ZNF273 ARPIN CLN3 EIF4G1 LRRC59 USHBP1 IDO2 ANKLE2 ODF2L BAG6 TYW5 MTND4P30 ZBTB3 SPACA6 L2HGDH ADGRD2 SPINK9
HNRNPL TRIM41 RAB1B LHFPL5 KCNG4 NACC1 ZNF843 BLTP2 CA5B KLHL33 PAAF1 HYKK PLCXD1 PROSER3 RAB35 MOGS TCAF2 RAD51D KCTD19 DNAL1 MAGEB10 ZNF283 FAM228B TRAF7 TVP23C
WDR1 EFCAB12 CFAP69 ZNF37BP TMEM116 ZNF814 ZNF99 SDF4 IFT22 RPAIN GTF2IP7 BLOC1S6 FLII SHISA9 AKT1 TRIM28 TBC1D8B NUCB1 TMEM213 NEK5 CLN5 IHO1 PTPA PRRC2A NFE2L1
HTN1 SMIM31 TOR1AIP2 SCLY GNB1 USP5 SFXN2 SLC60A2 AMD1P4 HEMK1 ZNF567 FBXO48 LRIG2 ZNF19 CFAP92 PRR19 ZNF568 CCDC125 GALR1 TMEM68 TERB1 ZNF490 TAF8 MIPOL1 SMG5
PCDHA9 WFDC1 DRC8 OPRD1 PTGR2 RAD23B ELOCP33 SLC25A45 ZNF605 INPPL1 PHC3 GOSR1 NICN1 ZNF396 F2RL3 NCMAP EFCAB11 CHRNA7 MINK1 CYB5R5 PCBD2 SLC35A3 PLEKHD1 ABHD1 LYRM7
